Transcription factor: LHX6 (LIM homeobox 6)
Species: Homo sapiens
Database: ChEA3 tissue library, osteoblast
Content: genes co-expressed with the factor in samples of this tissue

Co-expressed genes (300):
MYH7, PAX7, AC006022.4, AF238380.8, FAM166AP1, FGF4, FIGLA, IL6RP1, MS4A13, OR7E83P, RP11-230C9.1, RP5-1100H13.3, RP5-831C21.1, SPIC, TRIM49D1, YY1P1, MYMK, RP11-320N7.1, SMYD1, TNNI1, XAGE1A, CHRND, C6orf15, OR10R3P, MYBPC1,
GPR179, NOP56P2, GATA5, MYF5, BPIFA1, GABRA3, RP6-24A23.6, TAC3, VGLL2, MYOD1, SHD, IRS4, CYP4F32P, LA16C-349E11.1, UNCX, AC006548.26, AC073464.11, AP000362.1, CASP1P1, CH17-60O17.1, CH17-60O17.4, CTD-2272G21.1, CTD-2526L21.2, CTD-2587H24.4, CTD-2651B20.2,
DUX4L10, DUX4L11, DUX4L14, DUX4L15, ENSAP3, FAM8A3P, FGFR1OP2P1, GKN3P, HBZ, HMGB1P29, IGHV3-79, IGLV3-29, IGLV7-46, KRTAP8-2P, MAGEB2, MGAT2P1, MRPL50P1, MTCO2P4, MYCLP2, NCOR1P3, OR8S21P, PPP1R26P3, PPP1R2P5, RP1-66C13.4, RP11-1149M3.2,
RP11-130N24.2, RP11-16F15.4, RP11-179A10.3, RP11-197B12.1, RP11-294C11.11, RP11-300I6.5, RP11-366M4.14, RP11-408E5.4, RP11-432M8.19, RP11-544M22.3, RP11-636N17.1, RP11-983G14.2, RP4-607J2.1, RPP40P2, SSR1P2, TRBV12-2, TRIM43CP, TRIM51BP, UGT1A5, USP17L12, USP17L21, VDAC1P12, VN1R91P, GAGE12C, GAGE12D,
IGHV3-42, RP11-294C11.3, RPL7P3, KCNQ2, ADGRA1, WT1, KCNH2, MEPE, RP1-302G2.5, ACTC1, LBX1, ELAVL2, F13A1, L1CAM, NCAPGP2, RAPSN, MYL1, UTF1, CDH15, POU4F1, NPY5R, BECN2, AVPR2, CIR1P2, MYOG,
ASB5, MYL2, NKX2-1, MSTN, PRAME, SOX8, BEND4, MAGEB6, CDX2, PRRT4, FNDC5, HOXB8, ALPK3, HOXB6, PAGE2, MYO18B, SGCA, NRAP, OR2W3, SFRP5, NGFR, WNT3A, HOXB5, SAGE1, CHRNA1,
TNFRSF13C, CAMKV, MNX1, TNNT2, UTS2R, DUSP9, DUSP13B, MYL11, ACTA1, KLHL41, EPHA7, DUX4L13, GH2, IGHVII-65-1, SBK2, SOX21, FOXD3, HMX1, NKX2-4, FLT4, CAV3, SP9, CT45A10, MMP9, RP11-775A1.2,
KLK8, CKM, RP11-723C11.2, HOXB9, GZMB, HOXB3, NES, GATA4, XIRP2, MB, MAGEA2, KLHL40, HS3ST5, FITM1, PRR35, NNAT, MYO3A, ELMOD1, GALNT13, ARPP21, CBFA2T3, TCF15, MYBPH, MAPK15, TNNC1,
AMH, JPH1, IGFBPL1, TRIM58, MAGEA1, RBFOX1, MYF6, OLIG2, CHRNG, PAGE5, BMP7, ACTB, GATM, MGAT5B, CHRNA4, PITX3, VASH2, TP73, HOOK1, MPO, FAM163B, NKX3-2, RP11-551L14.8, FXYD6, ARHGAP4,
MAGEA4, FGFR4, TNNT3, RASGRF1, MUSK, PRF1, AC079987.2, RP13-26D14.2, TRGV2, EN2, RP1-85D24.1, SFTA3, MYCL, LTK, MEGF10, MATK, LRRC17, PRDM13, ILF3, GABRQ, TBX20, LHX1, FRMPD1, DLL1, LAD1,
CHRNB1, COX6A2, PDX1, DOK7, LIN28B, HAND1, KCNJ4, LYPD6, FOLR1, GBX1, TRIM55, SMPX, GPC2, NKAIN4, SCGB1C1, TRDV2, TMEM229A, NKX1-2, BHLHE23, CARD18, GRPEL2P3, IGHV7-81, IGLC3, OR2AT2P, OR7E163P,
RP11-273P3.1, RP11-63E5.1, QRFPR, CRPP1, RP11-641A6.8, VSIG2, CA2, IGLV11-55, FXYD6-FXYD2, NUP210P1, RP11-169D4.4, RPL23AP28, IGKV1OR-2, TIE1, WNK2, AC144838.2, OR4K3, OR5D3, RP11-261B23.2, RP11-361M10.4, TRIM53BP, PRPH, ACTN2, CTD-2318O12.1, MEIOB
